# spliceosomal complex disassembly

Organism: Xenopus laevis
Source: Gene Ontology annotations
Aspect: biological process
Evidence codes: IEA electronic annotation

Disassembly of a spliceosomal complex with the ATP-dependent release of the product RNAs, one of which is composed of the joined exons. In cis splicing, the other product is the excised sequence, often a single intron, in a lariat structure.

Genes annotated directly (1):
- tfip11.L (tuftelin interacting protein 11 L homeolog): acts upstream of or within, IEA

Identifier: GO:0000390
Synonyms: spliceosome complex disassembly
Parent terms: is a protein-RNA complex disassembly; part of mRNA splicing, via spliceosome
